Disease: ZTTK syndrome
Species: Homo sapiens
Database: GenCC gene-disease validity submissions
Identifier: MONDO:0014936

Genes (1):
- SON (SON DNA and RNA binding protein): definitive (autosomal dominant, ClinGen) PMID:27256762 PMID:27545676; definitive (autosomal dominant, Illumina) PMID:25590979 PMID:27256762; strong (autosomal dominant, Labcorp Genetics (formerly Invitae)) PMID:27545676 PMID:27545680; supportive (autosomal dominant, Orphanet) PMID:27256762 PMID:27545676; 2 more
